# BIOCARTA_LIS1_PATHWAY

Organism: Rattus norvegicus
Source: MSigDB C2, Enrichment Map gene sets
Note: members projected from human orthologs

Genes (17):
Abl1 Cdk5 Cdk5r1 Csnk2a1 Dctn1 Dctn3l1 Dctn6 Dcx Dnah1 Dnah2 Dnah6 Dnah8 Dynll1 Lrp8 Ndel1 Pafah1b1 Reln
